GOBP_PURINE_CONTAINING_COMPOUND_CATABOLIC_PROCESS
Mus musculus, MSigDB 2026.2.Mm, GO biological process

purine-containing compound catabolic process

Exact source: GO:0072523

Members (185):
Mpi, Insr, Eno3, Eno4, Galt, Ifng, Ddit4, Hk3, Gck, Nnmt, Urad, Abcd1, Ncf1, Nudt18, Pfkfb2, Fkrp, Ppara, Pnp, Nt5e, Rasl2-9, Dnph1, Lipa, Prkaa1, Pde4d, Pde8b,
Hif1a, Gapdhrt, Prkag3, Actn3, Slc2a6, Zbtb20, Pde8a, Pgk1, Arl2, Mmut, Ada, Ins1, Nudt19, Zbtb7a, Art2b, Eno2, Prkaca, Bpgm, Nudt9, Pfkfb3, Htr2a, Prkaa2, Nudt16, Eif6, Aldob,
Acat1, Jmjd8, Hprt1, Col6a1, Pfkp, Gpd1, Prkag2, Aldoart2, Nt5c2, Galk1, Aldoa, Mtch2, Gnat1, Pde5a, Mir1a-1, Hdac4, Pnp2, Gale, Cbfa2t3, Nme1, Nt5m, Slc4a1, Pgam1, Gmpr2, Urah,
Pde7a, Pde9a, Ncf2, Nt5c, Aldoc, Nudt15, Slc4a4, Nt5c1b, Aox1, Pde4c, Uox, Ogt, P2rx7, Prkag1, Esrrb, Trim63, Gpr87, Mlxipl, Foxk2, Fbp1, Gapdhs, Pkm, Eno1, Gda, Adpgk,
Hk1, Pank4, Il3, Yap1, Pfkl, Khk, Entpd4, Gpi1, Src, Rptor, Dpyd, Tpi1, Mlst8, Myc, Ucp2, Bcl2l13, Sirt6, Acot2, Foxk1, Nudt17, Adal, Hspa12a, Prxl2c, Xpo4, Flcn,
Ncor1, Gm45837, Pde4a, Entpd1, Xdh, Tigar, Pklr, Pfkfb4, Nupr1, Itpa, Psen1, Pde4b, Sarm1, Mttp, Hint1, Mtor, App, Gapdhrt2, Hkdc1, Tkfc, Alpi, Ppp2ca, Pgam2, Fitm2, Uchl1,
Ep300, Mir1a-2, Trex1, Mfsd8, Parp14, Pgk2, Ran, Ampd3, Fabp1, Igf1, Arnt, Gapdh, Nudt8, Enpp4, Nudt12, Nudt1, Enpp1, Nt5c1a, Ppargc1a, Nudt7, Ier3, Vnn1, Pde10a, Pfkfb1, Hk2,
Samhd1, Pde1a, Pfkm, Mlycd, Stat3, Git1, Myog, Ins2, Pde7b, Acot7
